# PMC6570482-elife-46339-supp1.xlsx-d Up In dICP0 Highly infected-Gene

Organism: Homo sapiens
Source: Enrichr library Rummagene signatures
Set type: gene sets mined from supplementary tables of open-access papers
Resource: https://rummagene.com/

Labelled up (85):
ADAMTS1, ADM, ARID4B, ARL6IP1, ASH1L, BCL2L11, BRD2, CCN1, CCNK, CCNL1, CCNL2, CDK6, CDKN1A, CELF1, CHD2, CLK1, COL1A1, CPEB2, CTR9, DDX5, DGKH, DNAJA1, EIF1, EIF4A2, ELL2,
FBXW7, FOS, FUS, GADD45A, GADD45B, GTPBP4, H2AX, HIVEP2, HNRNPA2B1, HNRNPAB, HNRNPH1, HNRNPH3, HSPA1A, HSPA1B, IFRD1, IMMT, JUNB, KIF1B, KPNB1, LSMEM1, MT-CO1, MT-CO3, MT-ND1, MT-ND2, NFAT5,
NFKBIA, NOP56, NUFIP2, NUP50, PCYT1A, PLK2, POLR2A, PPP1R15A, PRP4K, PTMA, RASAL2, RASD1, RBBP6, RBM25, RBM33, RBM39, RNF168, RSRC2, SAFB2, SCAF4, SLC16A1, SRRT, SRSF2, TNFRSF10A, TNFRSF10B,
TNFRSF10C, TNFRSF10D, TNRC6A, TSPYL2, TUBB2A, UBC, YTHDC1, YY1, ZMYM2, ZNF654

Study: PMC6570482
